# mitochondrial complex III deficiency nuclear type 3

Organism: Danio rerio
Source: Alliance of Genome Resources disease annotations
Evidence codes: IEA electronic annotation

A mitochondrial complex III deficiency that has material basis in homozygous mutation in the UQCRB gene on chromosome 8q22.

Associated genes (1):
- uqcrb (ubiquinol-cytochrome c reductase binding protein): implicated via orthology, IEA based on UQCRB (Hsa)

Identifier: DOID:0080112
Synonyms: MC3DN3
Parent terms: is a mitochondrial complex III deficiency
